glutathione dehydrogenase (ascorbate) activity
Xenopus laevis, Gene Ontology annotations

Catalysis of the reaction: dehydroascorbate + 2 glutathione = L-ascorbate + glutathione disulfide.

Identifier: GO:0045174
Synonyms: dehydroascorbate reductase activity
Parent terms: is a glutathione disulfide oxidoreductase activity; is a antioxidant activity; is a oxidoreductase activity, acting on a sulfur group of donors, quinone or similar compound as acceptor
Aspect: molecular function
Evidence codes: IEA electronic annotation

Genes annotated directly: enables, IEA (4):
clic1.L, clic1.S, gsto1.S, gsto2.L
